Organism: Mus musculus
Source: MSigDB 2026.2.Mm, Mammalian Phenotype Ontology

Members (9):
Slc6a13, Dao, Slc6a6, Rora, Kcnj6, Cth, Cdo1, Ndufa1, Cbs

Set: MP_DECREASED_TAURINE_LEVEL
reduction in the amount of taurine, an amino sulfonic acid that is the 2-amino derivative of ethanesulfonic acid; taurine is a naturally occurring amino acid derived from methionine and cysteine metabolism
Exact source: MP:0030636
